Organism: Homo sapiens
Source: Harmonizome
Statements describing functions of genes distilled from biomedical publications

mk1: EPCAM, REG1B
corynebacterium: NFKB1, NOD2
pfags: CCR5, CXCR4
diltiazem: CYP2D6, CYP3A5
  A 5-[2-(dimethylamino)ethyl]-2-(4-methoxyphenyl)-4-oxo-2,3,4,5-tetrahydro-1,5-benzothiazepin-3-yl acetate in which both stereocentres have S configuration. A calcium-channel blocker and vasodilator, it is used as the hydrochloride in the management of angina pectoris and hypertension. (Chemical Entities of Biological Interest Ontology, CHEBI_101278)
twoway: BDNF, CD28, KCNJ2
tapered: ORAI1, PSEN1
saci: APOA1, APOA4, APOC3
zidovudine: ABCB1, UGT2B7
  A pyrimidine 2',3'-dideoxyribonucleoside compound having a 3'-azido substituent and thymine as the nucleobase. (Chemical Entities of Biological Interest Ontology, CHEBI_10110)
serine727: BAX, IL13, STAT1, TP73
maos: MAOA, MAOB
erf1: ETF1, GSPT1, ZFP36L1
amy: FKBP5, NR3C1
t387: MST1, PHLPP1, PHLPP2
ppk: GJB2, SLURP1
anhydrotic: ORAI1, STIM1
p460: LIG4, PRKDC, XRCC4, XRCC5, XRCC6
bronchus: KRAS, MAPK1, MAPK3, MUC5AC, MUC5B
  Either of the two primary divisions of the trachea that lead respectively into the right and the left lung. (BRENDA Tissue and Enzyme Source Ontology, BTO_0001340)
sca7: ATXN1, ATXN7, ATXN7L3, HTT
hydrocephaly: ARX, NF1
mir296: HMGA1, MIR296, WNK4, POLR1H
pseudarthrosis: MTHFR, NF1
p0014: APOE, HTR1A, IL6, KLK14
tyk: SIAH2, STAT3, TYK2
spondyloepimetaphyseal: B3GALT6, KIF22, NIN
phap: ANP32A, ANP32B, PTMA
mark1: DIXDC1, MARK1, STK11
  MAP/microtubule affinity-regulating kinase 1.  (NCBI Entrez Gene Database, 4139)
ufd1: AMFR, UFD1
heterotetramerization: ALDH1B1, ALDH2, KCNG3, KCNG4, KCNV2
p220: BRCA1, CCNE1, CDK2, NPAT
bloodretinal: APOBEC3C, IL6, IL6R, NONO, PRKCD

Collection: GeneRIF Biological Term Annotations
